C-type glycerophospholipase activity
Xenopus laevis, Gene Ontology annotations

A glycerophospholipase activity that cleaves the first phosphodiester bond between the phosphate and glycerol, producing a mono- or a diacylglycerol, depending on whether the substrate is a lysoglycerophospholipid or a glycerophospholipid.

Identifier: GO:0004629
Synonyms: C-type phospholipase activity; phospholipase C activity
Parent terms: is a glycerophospholipase activity; is a phosphoric diester hydrolase activity
Child terms with annotated genes: phosphatidylinositol-4,5-bisphosphate phospholipase C activity (18); phosphatidylcholine phospholipase C activity (1); phosphatidylinositol phospholipase C activity (1)
Aspect: molecular function
Evidence codes: IEA electronic annotation

Genes annotated directly (3):
- plch2.S (phospholipase C eta 2 S homeolog): enables, IEA
- plcb2.L (phospholipase C beta 2 L homeolog): enables, IEA
- plch1.L (phospholipase C eta 1 L homeolog): enables, IEA

Further genes annotated to more specific terms (16):
- plcb3.L (phospholipase C beta 3 L homeolog)
- plcb4.L (phospholipase C beta 4 L homeolog)
- plcb4.S (phospholipase C beta 4 S homeolog)
- plcd1.L (phospholipase C delta 1 L homeolog)
- plcd1.S (phospholipase C delta 1 S homeolog)
- plcd3.L (phospholipase C delta 3 L homeolog)
- plcd3.S (phospholipase C delta 3 S homeolog)
- plcd4.L (phospholipase C delta 4 L homeolog)
- plcd4.S (phospholipase C delta 4 S homeolog)
- plce1.L (phospholipase C epsilon 1 L homeolog)
- plcg1.L (phospholipase C gamma 1 L homeolog)
- plcg1.S (phospholipase C gamma 1 S homeolog)
- plcg2.L (phospholipase C gamma 2 L homeolog)
- plcl1.L (phospholipase C like 1 (inactive) L homeolog)
- plcl1.S (phospholipase C like 1 (inactive) S homeolog)
- smpd1.L (sphingomyelin phosphodiesterase 1 L homeolog)
